Organism: Macaca mulatta
Source: Gene Ontology annotations
Aspect: biological process
Evidence codes: IEA electronic annotation

Genes annotated directly (1):
- HPGD (15-hydroxyprostaglandin dehydrogenase): involved in, IEA

GO term: regulation of prostaglandin catabolic process
Any process that modulates the frequency, rate or extent of prostaglandin catabolic process.
Identifier: GO:1905828
Synonyms: regulation of prostaglandin breakdown; regulation of prostaglandin catabolism; regulation of prostaglandin degradation
Parent terms: is a regulation of lipid catabolic process
Regulates: regulates prostaglandin catabolic process
